Organism: Homo sapiens
Source: Rat Genome Database disease ontology annotations
Evidence codes: IAGP association of genotype and phenotype; IDA direct assay

Genes annotated directly (2):
- HLA-DQB1 (major histocompatibility complex, class II, DQ beta 1): severity, IAGP PMID:18155707
- CA2 (carbonic anhydrase 2): IDA PMID:15831920

Disease: autoimmune pancreatitis
An autoimmune disease of endocrine system that is located in the pancreas.
Identifier: DOID:0040091
Synonyms: Idiopathic Duct-centric Pancreatitis; IgG4-related Pancreatitis
Parent terms: is a chronic pancreatitis; is a autoimmune disease of endocrine system
